maintenance of protein location in nucleus
Arabidopsis thaliana, Gene Ontology annotations

Any process in which a protein is maintained in the nucleus and prevented from moving elsewhere. These include sequestration within the nucleus, protein stabilization to prevent transport elsewhere and the active retrieval of proteins that escape the nucleus.

Identifier: GO:0051457
Synonyms: maintenance of nuclear protein localization; maintenance of protein location in cell nucleus
Parent terms: is a maintenance of protein localization in organelle; part of protein localization to nucleus
Child terms with annotated genes: nuclear matrix anchoring at nuclear membrane (1)
Aspect: biological process
Evidence codes: IBA biological aspect of ancestor; IMP mutant phenotype

Genes annotated directly (3):
- FHL (far-red-elongated hypocotyl1-like protein): acts upstream of or within, IMP PMID:16861711 | involved in, IBA
- SCR (GRAS family transcription factor): acts upstream of or within, IMP PMID:17446396 | involved in, IBA
- FHY1: acts upstream of or within, IMP PMID:16861711 | involved in, IBA

Further genes annotated to more specific terms (1):
- AT5G46070 (Guanylate-binding family protein)
